Organism: Candida albicans SC5314
Source: Gene Ontology annotations
Aspect: biological process
Evidence codes: IBA biological aspect of ancestor; IEA electronic annotation; IGI genetic interaction; IMP mutant phenotype

Genes annotated directly (6):
- GRF10 (Grf10p): acts upstream of or within, IMP PMID:20041210
- ADE2 (phosphoribosylaminoimidazole carboxylase): acts upstream of or within, IMP PMID:6358187; IMP PMID:10074081; IMP PMID:11254618; IMP PMID:3023819; 4 more
- BAS1 (Myb-related transcription factor BAS1): acts upstream of or within, IMP PMID:20041210
- ADE8 (phosphoribosylglycinamide formyltransferase): acts upstream of or within, IMP PMID:20082641
- ADE1 (phosphoribosylaminoimidazolesuccinocarboxamide synthase): acts upstream of or within, IMP PMID:2050413; IMP PMID:6358187; IMP PMID:6754707; IGI with SGD:S000000070 PMID:3062368; 1 more
- ADE5,7 (bifunctional aminoimidazole ribotide synthase/glycinamide ribotide synthase): acts upstream of or within, IMP PMID:17600079 | involved in, IBA

Further genes annotated to more specific terms (1):
- APT1

GO term: adenine biosynthetic process
The chemical reactions and pathways resulting in the formation of adenine, 6-aminopurine, one of the five main bases found in nucleic acids and a component of numerous important derivatives of its corresponding ribonucleoside, adenosine.
Identifier: GO:0046084
Synonyms: adenine anabolism; adenine biosynthesis; adenine formation; adenine synthesis
Parent terms: is a purine nucleobase biosynthetic process; is a adenine metabolic process
Child terms with annotated genes: adenine salvage (1)
